Organism: Rattus norvegicus
Source: Alliance of Genome Resources disease annotations
Evidence codes: IEA electronic annotation

Associated genes (1):
- Nav3 (neuron navigator 3): implicated via orthology, IEA based on NAV3 (Hsa)

Disease: neurodevelopmental disorder with poor or absent speech, dysmorphic facies, and behavioral abnormalities
An autosomal recessive intellectual developmental disorder characterized by global developmental delay including delays in walking and speech development, with some having hypotonia and inability to walk unsupported and most being nonverbal, intellectual disability ranging from mild to severe, and behavioral features including aggression, hyperactivity, and autism that has material basis in homozygous mutation in the NAV3 gene on chromosome 12q21.
Identifier: DOID:0070815
Synonyms: NAV3-ASSOCIATED NEURODEVELOPMENTAL DISORDER; NEDSFB; NEDUA; UMAIR-ALFADHEL NEURODEVELOPMENTAL DISORDER
Parent terms: is a autosomal recessive intellectual developmental disorder; is a Facies; is a Language Development Disorders
